Organism: Homo sapiens
Source: Harmonizome dataset COMPARTMENTS Text-mining Protein Localization Evidence Scores
Set type: cellular component
Association: protein-cellular component associations from automated text-mining of biomedical literature
Measurement: association by text-mining

Genes (27):
AHR, CYP1A1, RSF1, AIP, CYP1B1, CYP1A2, HSP90AB1, CSK, AKR1A1, HSP90AA1, CYP3A4, PPIG, ENTPD2, LGALS4, PKM, UGT1A3, UGT1A7, UGT1A10, UGT1A4, UGT1A5, UGT1A8, FKBP4, UGT1A9, UGT1A1, FKBP1A,
NR1I3, NQO1

Gene list: cytosolic aryl hydrocarbon receptor complex
An aryl hydrocarbon receptor complex found in the cytosol, in which the ligand-binding subunit AhR is not bound to ligand; consists of AhR, two molecules of HSP90, the protein kinase c-Src, and the immunophilin XAP2/AIP. (Gene Ontology, GO_0034752)
